Organism: Xenopus tropicalis
Source: Alliance of Genome Resources disease annotations
Evidence codes: IEA electronic annotation

Associated genes (108):
- LOC100485197 (mucin-2): implicated via orthology, IEA based on Muc2 (Rno)
- LOC100490516 (uncharacterized LOC100490516): marker via orthology, IEA based on FCGR1A (Hsa)
- LOC100497756 (mucin-2): implicated via orthology, IEA based on Muc2 (Rno)
- cxcl8a.2 (C-X-C motif chemokine ligand 8a gene 2): marker via orthology, IEA based on Cxcl2 (Rno), Cxcl3 (Rno)
- calcb (calcitonin-related polypeptide beta): marker via orthology, IEA based on CALCA (Hsa)
- LOC100497762 (complement C3): implicated via orthology, IEA based on C3 (Rno)
- LOC101734099 (complement C3): implicated via orthology, IEA based on C3 (Rno)
- mbl2 (mannose binding lectin 2): marker via orthology, IEA based on MBL2 (Hsa)
- slc11a2 (solute carrier family 11 member 2): implicated via orthology, IEA based on Slc11a2 (Rno)
- gc (group-specific component (vitamin D binding protein)): marker via orthology, IEA based on GC (Hsa)
- LOC100485405 (mucin-2): implicated via orthology, IEA based on Muc2 (Rno)
- LOC116406732 (high affinity immunoglobulin gamma Fc receptor I-like): marker via orthology, IEA based on FCGR1A (Hsa)
- LOC100492907 (histo-blood group ABO system transferase): implicated via orthology, IEA based on ABO (Hsa)
- muc2 (mucin 2, oligomeric mucus/gel-forming): implicated via orthology, IEA based on Muc2 (Rno)
- LOC100494743 (intercellular adhesion molecule 5): marker via orthology, IEA based on Icam1 (Rno)
- nos2 (nitric oxide synthase 2): marker via orthology, IEA based on Nos2 (Rno)
- alb (albumin): marker via orthology, IEA based on ALB (Hsa)
- fcrla (high affinity immunoglobulin gamma Fc receptor I): marker via orthology, IEA based on FCGR1A (Hsa)
- crp.2 (C-reactive protein, pentraxin-related, gene 2): marker via orthology, IEA based on CRP (Hsa)
- LOC100494903 (intercellular adhesion molecule 5): marker via orthology, IEA based on Icam1 (Rno)
- dmbt1l (deleted in malignant brain tumors 1 protein like): marker via orthology, IEA based on CD163 (Hsa)
- adrb2 (adrenoceptor beta 2): implicated via orthology, IEA based on Adrb2 (Rno)
- LOC116406858 (high affinity immunoglobulin gamma Fc receptor I-like): implicated via orthology, IEA based on FCGR3A (Hsa) | marker via orthology, IEA based on FCGR1A (Hsa)
- LOC116406854 (Fc receptor-like protein 5): marker via orthology, IEA based on FCGR1A (Hsa)
- LOC116406853 (Fc receptor-like protein 5): marker via orthology, IEA based on FCGR1A (Hsa)
- itgb2 (integrin subunit beta 2): implicated via orthology, IEA based on Itgb2 (Rno)
- hbg2 (hemoglobin subunit gamma 2): implicated via orthology, IEA based on HBB (Hsa)
- crp.1 (C-reactive protein, pentraxin-related, gene 1): marker via orthology, IEA based on CRP (Hsa)
- mpo (myeloperoxidase): marker via orthology, IEA based on Mpo (Rno)
- tgfb1 (transforming growth factor beta 1): marker via orthology, IEA based on TGFB1 (Hsa)
- sod3 (superoxide dismutase 3): implicated via orthology, IEA based on SOD3 (Hsa)
- LOC101734865 (histo-blood group ABO system transferase): implicated via orthology, IEA based on ABO (Hsa)
- tnc (tenascin C): marker via orthology, IEA based on TNC (Hsa)
- fcrlb (Fc receptor like B): marker via orthology, IEA based on FCGR1A (Hsa)
- irf5 (interferon regulatory factor 5): marker via orthology, IEA based on IRF5 (Hsa)
- muc1 (mucin 1, cell surface associated): marker via orthology, IEA based on MUC1 (Hsa)
- mif (macrophage migration inhibitory factor): implicated via orthology, IEA based on MIF (Hsa)
- c5 (complement C5): implicated via orthology, IEA based on C5 (Hsa)
- LOC100491968 (complement C3): implicated via orthology, IEA based on C3 (Rno)
- LOC100492134 (complement C3): implicated via orthology, IEA based on C3 (Rno)
- c3 (complement C3): implicated via orthology, IEA based on C3 (Rno)
- LOC100497613 (Fc receptor-like protein 5): marker via orthology, IEA based on FCGR1A (Hsa)
- LOC100498375 (mucin-2): implicated via orthology, IEA based on Muc2 (Rno)
- hmox1 (heme oxygenase 1): implicated via orthology, IEA based on HMOX1 (Hsa)
- cxcl2 (C-X-C motif chemokine ligand 2): marker via orthology, IEA based on Cxcl1 (Rno)
- LOC100496055 (pulmonary surfactant-associated protein D): marker via orthology, IEA based on SFTPD (Hsa)
- bpil (bactericidal permeability increasing protein like): marker via orthology, IEA based on LBP (Hsa)
- LOC116406855 (high affinity immunoglobulin gamma Fc receptor I-like): marker via orthology, IEA based on FCGR1A (Hsa)
- grp (gastrin releasing peptide): marker via orthology, IEA based on GRP (Hsa)
- XB5960289 (provisional ortholog of Fc receptor like 4): marker via orthology, IEA based on FCGR1A (Hsa)
- il10 (interleukin 10): marker via orthology, IEA based on IL10 (Hsa)
- XB5745823 (uncharacterized XB5745823): implicated via orthology, IEA based on HBB (Hsa)
- LOC100491908 (histo-blood group ABO system transferase): implicated via orthology, IEA based on ABO (Hsa)
- LOC100492329 (mucin-2): implicated via orthology, IEA based on Muc2 (Rno)
- epx (eosinophil peroxidase): marker via orthology, IEA based on Mpo (Rno)
- cd68 (CD68 molecule): marker via orthology, IEA based on Cd68 (Rno)
- ace (angiotensin I converting enzyme): implicated via orthology, IEA based on ACE (Hsa)
- cyp1a1 (cytochrome P450 family 1 subfamily A member 1): implicated via orthology, IEA based on CYP1A1 (Hsa)
- il13ra2 (interleukin 13 receptor subunit alpha 2): marker via orthology, IEA based on IL13RA2 (Hsa)
- nfkbia (NFKB inhibitor alpha): implicated via orthology, IEA based on NFKBIA (Hsa)
- abo.2 (ABO, alpha 1-3-N-acetylgalactosaminyltransferase and alpha 1-3-galactosyltransferase gene 2): implicated via orthology, IEA based on ABO (Hsa)
- LOC100492966 (A.superbus venom factor 1): implicated via orthology, IEA based on C3 (Rno)
- LOC108646250 (complement C3): implicated via orthology, IEA based on C3 (Rno)
- itga4 (integrin subunit alpha 4): implicated via orthology, IEA based on Itga4 (Rno)
- il6 (interleukin 6): marker via orthology, IEA based on IL6 (Hsa)
- fto (FTO alpha-ketoglutarate dependent dioxygenase): implicated via orthology, IEA based on FTO (Hsa)
- sftpa (surfactant, pulmonary-associated protein A): marker via orthology, IEA based on SFTPA1 (Hsa)
- LOC100491742 (histo-blood group ABO system transferase): implicated via orthology, IEA based on ABO (Hsa)
- hbe1.2 (hemoglobin subunit epsilon gene 2): implicated via orthology, IEA based on HBB (Hsa)
- abo (ABO, alpha 1-3-N-acetylgalactosaminyltransferase and alpha 1-3-galactosyltransferase): implicated via orthology, IEA based on ABO (Hsa)
- serpine1 (serpin peptidase inhibitor, clade E (nexin, plasminogen activator inhibitor type 1), member 1): implicated via orthology, IEA based on SERPINE1 (Hsa) | marker via orthology, IEA based on SERPINE1 (Hsa)
- fcgr1 (Fc receptor, IgG, high affinity I): marker via orthology, IEA based on FCGR1A (Hsa)
- LOC101732815 (Fc receptor-like protein 5): marker via orthology, IEA based on FCGR1A (Hsa)
- f3 (coagulation factor III (thromboplastin, tissue factor)): marker via orthology, IEA based on F3 (Hsa)
- LOC105946938 (interleukin-1 beta-like): marker via orthology, IEA based on IL1B (Hsa), Il1b (Rno)
- LOC101735171 (hemoglobin subunit beta-2): implicated via orthology, IEA based on HBB (Hsa)
- LOC108644500 (intercellular adhesion molecule 3): marker via orthology, IEA based on Icam1 (Rno)
- vdr (vitamin D receptor): implicated via orthology, IEA based on VDR (Hsa)
- LOC116406760 (histo-blood group ABO system transferase-like): implicated via orthology, IEA based on ABO (Hsa)
- cxcl8b.2 (C-X-C motif chemokine ligand 8b gene 2): marker via orthology, IEA based on Cxcl2 (Rno), Cxcl3 (Rno)
- LOC100490280 (mucin-2): implicated via orthology, IEA based on Muc2 (Rno)
- LOC108648274 (Fc receptor-like protein 4): marker via orthology, IEA based on FCGR1A (Hsa)
- LOC100497914 (complement C3): implicated via orthology, IEA based on C3 (Rno)
- LOC100494747 (mucin-2): implicated via orthology, IEA based on Muc2 (Rno)
- LOC100498223 (mucin-2): implicated via orthology, IEA based on Muc2 (Rno)
- LOC116406860 (Fc receptor-like protein 3): marker via orthology, IEA based on FCGR1A (Hsa) | implicated via orthology, IEA based on FCGR3A (Hsa)
- il1b (interleukin 1 beta): marker via orthology, IEA based on IL1B (Hsa), Il1b (Rno)
- cd14 (CD14 molecule): marker via orthology, IEA based on CD14 (Hsa)
- LOC100494132 (Fc receptor-like protein 6): marker via orthology, IEA based on FCGR1A (Hsa)
- il18 (interleukin 18 gene 1): marker via orthology, IEA based on IL18 (Hsa), Il18 (Rno)
- hbe1 (hemoglobin subunit epsilon 1): implicated via orthology, IEA based on HBB (Hsa)
- tmem18 (transmembrane protein 18): implicated via orthology, IEA based on TMEM18 (Hsa)
- LOC100494460 (Fc receptor-like protein 2): marker via orthology, IEA based on FCGR1A (Hsa)
- nos3 (nitric oxide synthase 3): marker via orthology, IEA based on Nos3 (Rno)
- LOC100491571 (histo-blood group ABO system transferase): implicated via orthology, IEA based on ABO (Hsa)
- ikbkb (inhibitor of kappa light polypeptide gene enhancer in B-cells, kinase beta): implicated via orthology, IEA based on Ikbkb (Rno)
- XB5952892 (uncharacterized XB5952892): marker via orthology, IEA based on SFTPD (Hsa)
- LOC100496716 (interleukin-18): marker via orthology, IEA based on IL18 (Hsa), Il18 (Rno)
- LOC100485356 (mucin-2): implicated via orthology, IEA based on Muc2 (Rno)
- abo.4 (ABO, alpha 1-3-N-acetylgalactosaminyltransferase and alpha 1-3-galactosyltransferase gene 4): implicated via orthology, IEA based on ABO (Hsa)
- ccr7 (C-C motif chemokine receptor 7): marker via orthology, IEA based on CCR7 (Hsa)
- LOC100494113 (mucin-2): implicated via orthology, IEA based on Muc2 (Rno)
- sftpb (surfactant, pulmonary-associated protein B): implicated via orthology, IEA based on SFTPB (Hsa)
- apcs.3 (amyloid P component, serum gene 1): marker via orthology, IEA based on CRP (Hsa)
- edn1 (endothelin 1): marker via orthology, IEA based on EDN1 (Hsa)
- apcs.2 (amyloid P component, serum, gene 2): marker via orthology, IEA based on CRP (Hsa)
- LOC105948225 (Fc receptor-like protein 5): marker via orthology, IEA based on FCGR1A (Hsa)
- LOC100490686 (Fc receptor-like protein 4): marker via orthology, IEA based on FCGR1A (Hsa)

Further genes annotated to more specific terms (34):
- mtor (mechanistic target of rapamycin kinase)
- tlr9 (toll like receptor 9)
- csf3 (colony stimulating factor 3)
- f2 (coagulation factor II, thrombin)
- ada.2 (adenosine deaminase, gene 2)
- XB5889249 (provisional ortholog of toll like receptor 1)
- ctss (cathepsin S)
- LOC105946710 (C-C motif chemokine 4 homolog)
- ada (adenosine deaminase)
- ccl4 (C-C motif chemokine ligand 4)
- vcam1 (vascular cell adhesion molecule 1)
- LOC100485927 (toll-like receptor 2 type-2)
- mmp9.2 (matrix metallopeptidase 9 gene 2)
- mhc2-dab (major histocompatibility complex, class II, DA beta)
- ccl5 (chemokine (C-C motif) ligand 5)
- itgb3 (integrin subunit beta 3)
- tlr1 (toll-like receptor 1)
- selp (selectin P)
- sftpc (surfactant, pulmonary-associated protein C)
- azin1 (antizyme inhibitor 1)
- pdpn (podoplanin)
- cxcr2 (C-X-C motif chemokine receptor 2)
- fn1 (fibronectin 1)
- cat (catalase, gene 1)
- sftpa1 (surfactant protein A1)
- pecam1 (platelet and endothelial cell adhesion molecule 1)
- galc (galactosylceramidase)
- tnfrsf1a (TNF receptor superfamily member 1A)
- cat.2 (catalase, gene 2)
- keap1 (kelch like ECH associated protein 1)
- tlr6 (toll like receptor 6)
- tlr2 (toll like receptor 2)
- cat.3 (catalase, gene 3)
- tnf (tumor necrosis factor)

Disease: pneumonia
A lung disease that involves lung parenchyma or alveolar inflammation and abnormal alveolar filling with fluid (consolidation and exudation). It results from a variety of causes including infection with bacteria, viruses, fungi or parasites, and chemical or physical injury to the lungs. It is accompanied by fever, chills, cough, and difficulty in breathing.
Identifier: DOID:552
Synonyms: acute pneumonia; Experimental Lung Inflammation; experimental lung inflammations; Lobar Pneumonia; Lobar Pneumonias; Lung Inflammation
Parent terms: is a lung disease; is a Inflammation; is a Respiratory Tract Infections
Child terms with annotated genes: viral pneumonia (6); pneumocystosis (12); bronchopneumonia (2); idiopathic interstitial pneumonia (8); toxic pneumonitis (10); bacterial pneumonia (48)
